# Elevated CSF gamma-aminobutyric acid concentration

Organism: Homo sapiens
Source: Human Phenotype Ontology gene annotations

Genes with this phenotype in their diseases (2):
- ABAT (4-aminobutyrate aminotransferase): Gamma-aminobutyric acid transaminase deficiency (ORPHA:2066, very frequent)
- ALDH5A1 (aldehyde dehydrogenase 5 family member A1): succinic semialdehyde dehydrogenase deficiency (OMIM:271980)

Identifier: HP:0032531
Synonyms: Gamma-aminobutyric acid (GABA) high in CSF
Parent terms: is a Abnormal CSF carboxylic acid concentration
